# regulation of protein monoubiquitination

Organism: Mus musculus
Source: Gene Ontology annotations
Aspect: biological process
Evidence codes: IMP mutant phenotype

Any process that modulates the frequency, rate or extent of protein monoubiquitination.

Genes annotated directly (1):
- Wdr48 (WD repeat domain 48): acts upstream of or within, IMP PMID:24001775

Further genes annotated to more specific terms (6):
Ubb, Tsg101, Pef1, Fancm, Pdcd6, Birc2

Identifier: GO:1902525
Synonyms: regulation of protein monoubiquitinylation; regulation of protein monoubiquitylation
Parent terms: is a regulation of protein ubiquitination
Regulates: regulates protein monoubiquitination
Child terms with annotated genes: positive regulation of protein monoubiquitination (6)
